MXI1 (MAX interactor 1, dimerization protein)
Homo sapiens, TransmiR v3, literature

Repressed microRNAs (7):
- hsa-mir-17: feedback loop; PMID 21806958
- hsa-mir-18a: PMID 21806958
- hsa-mir-19a: PMID 21806958
- hsa-mir-19b-1: PMID 21806958
- hsa-mir-20a: feedback loop; PMID 21806958
- hsa-mir-300: A549, ChIP, Luciferase reporter assay; PMID 35501353
- hsa-mir-92a-1: PMID 21806958
